Organism: Canis lupus familiaris
Source: Gene Ontology annotations
Aspect: molecular function
Evidence codes: IEA electronic annotation

Genes annotated directly (1):
- EIF2S1: enables, IEA

GO term: cap-dependent translation initiation factor activity
A translation initiation factor activity that enables the recognition and binding to the 7-methylguanosine cap structure at the 5' end of eukaryotic mRNAs, promoting ribosome recruitment and assembly and translation initiation in a cap-dependent manner.
Identifier: GO:0160296
Parent terms: is a translation initiation factor activity
